Organism: Homo sapiens
Source: ChEA3, ReMap ChIP-seq library
Content: genes near the strongest ChIP-seq peaks of the factor, merged over experiments

Putative targets (1454):
GCSAM, MIR567, PTP4A2, BTG2-DT, BTG2, DENND3, ANXA2R, LINC01353, LINC02332, MIR4736, LINC02541, RNU6-487P, MIR142, TRAC, FGR, TSPOAP1, GPR183, TRAJ1, TRAJ2, TLCD1, TRAJ3, USP3, TRAJ4, NEK8, TRAJ47,
TRAJ48, TRAJ46, TRAJ45, TRAJ5, TRAJ44, TRAJ49, TRAJ43, TRAJ6, TRAJ50, TRAJ7, TRAJ12, TRAJ11, TRAJ10, TRAJ42, TRAJ9, TRAJ13, TRIM7, TRAJ41, TRAJ14, TRAJ16, DDIT4, SNORD4B, TRAJ33, TRAJ34, TRAJ40,
TRAJ32, SNORD42A, TRAJ35, TRAJ39, TRAJ38, TRAJ37, TRAJ36, TRAJ17, RFTN1, TRAJ52, TSPOAP1-AS1, TRAJ18, TRIM41, TRAJ19, MIR4638, TRAJ31, TRAJ20, PSAP, TRAJ21, SNORD4A, MIR6881, TRAJ30, TRAJ22, DDIT4-AS1, TRAJ29,
TRAJ28, TRAJ23, TRAJ24, TRAJ27, TRAJ25, TRAJ26, CIRBP, CENPM, TRAJ53, SNORD42B, TCF7, TRAJ54, MIR619, RNU7-38P, HES1, NEAT1, MIR5196, RPL23A, SLAMF7, UBC, MIR4513, TNFRSF13C, LINC01962, TNFRSF13B, TRAJ56,
MIR5188, RAB34, FFAR1, MIR548H2, TRAJ57, MRPL4, CSK, TRAJ58, LINC02090, TRAF4, MIDN, MIR5684, LAMB4, TRAJ59, SUPT4H1, BLK, PTPN6, MIR378I, JUNB, MKNK2, CIRBP-AS1, DUSP2, MIR612, SLC35E1, TRAJ61,
IZUMO4, RNU7-1, TMEM131L, MDS2, MOB3A, CCR7, C12orf57, TMSB4X, FFAR3, LINC00690, LINC01629, MIR200CHG, MIR4750, PEX26, MIR200C, MIR4687, LINC02255, CHIT1, STIM1, MIR141, GNGT2, PER1, ABI3, CD79A, AKT1S1,
PNKP, TBC1D17, DNMT1, S1PR2, CDC42BPG, SSH1, CD48, H2AC7, H2BC7, GPR55, ATP5F1D, H3C4, RNU2-60P, MIR623, MIR4674, NALT1, MIR4322, NOTCH1, GASAL1, H4C5, DENND2D, TPCN1, DRC10, RNU6-1149P, TNFRSF8,
ID3, TRDV3, SCIMP, LINC01816, ARHGEF1, ZBTB35, SMG6-IT1, DAO, MIR6797, MIR6883, TNIP1, H4C4, PPM1N, VAMP2, CASC19, FAM174C, ST3GAL2, BORCS6, ERCC1, ZNF865, SCARNA12, TAPBPL, CD27-AS1, SLC15A4, LINC02574,
UBASH3A, PMAIP1, HIC1, MIR4659A, ZNF784, IL21R, RTN2, LINC01160, MLEC, SPEN, VASP, PROCA1, FIZ1, CD27, STK17B, TMEM107, SNORD118, RHOV, TNFSF9, ZNF580, EHD1, ZNF524, ZNF581, RN7SL215P, SSTR3,
PRDX2, CHI3L2, MIR212, H3C2, PYGO2, LNPEP, MIR4505, MIR132, H2AC4, CBARP, FFAR2, MIR6870, PBXIP1, H2BC6, H4C2, ZNF48, SHC1, CKS1B, PRM1, CD22, LINC02288, H2BC8, HERPUD1, PHB2, H2AC8,
CIITA, ICAM1, ORAI2, MIR4258, EMG1, LINC01627, RNU6-23P, TMPRSS3, EGOT, SIT1, CD72, AURKB, FAM167A, CCDC106, RHOG, INPP4A, GM2A, RN7SL466P, MYL11, DTX1, IRF2BP2, C1QTNF6, FLT3LG, CCR6, TBC1D10B,
KLHL6-AS1, CCDC107, CCDC69, H1-5, GPR42, RPS19, RNU6-927P, BHLHE40-AS1, FOSB, ASTL, MIR21, H2AC16, MIR4425, TRDC, MIR192, BHLHE40, CD82, SPATA24, RNU6-230P, SEPTIN1, MIR194-2, RN7SL356P, PROB1, RUNX3, TUBA8,
RNU6-710P, RN7SL649P, PRKCB, H4C12, BMF-AS1, ABALON, SHISA8, RBM38, HES7, MIR5092, IL10, GPR18, H3C11, TCTN1, THEMIS2, HASPIN, SOX18, TCEA2, PRM2, LINC01348, MZB1, CLEC16A, ODF1, H3C6, PIH1D1,
H4C13, BCL2L1, VPS18, ALDH16A1, H4C1, BMF, H4C11, IL40, GPER1, PDCD4, H4C9, TUBB4A, RNASEH2A, MANBAL, LINC00324, PDCD4-AS1, H2BC3, H2BC15, H2BC5, RN7SL329P, HNRNPL, H2BC12, PRM3, H2AC15, H2AC12,
MIR6774, MIR194-2HG, H3C1, MAP3K5, MGME1, SNX5, SNORD17, MIR3143, H3C3, RNU6-450P, TFEB, PTOV1-AS2, PRPF6, WDR74, RNU2-2, RNU6-1224P, SAMD10, ZNF771, FLAD1, DUSP12, EMC9, FCSK, LINC01686, DEXI, SASH3,
FCRLB, RN7SL387P, H1-4, OVCA2, SNORD96A, LAPTM5, RAC2, MIR7703, CDK5R1, BATF, IL19, ALOXE3, RPL13A, C20orf204, LINC02205, PCBP1-AS1, PSME1, PLEK, TNP2, MIR4526, H2AC11, RN7SL121P, H2AC14, PMVK, H2BC14,
ZFP36, H1-3, RNF31, MIR4530, H2BC11, IGLV6-57, PSME2, AHDC1, TRDJ3, PTMA, CXCR5, H3C10, PLEKHG2, DUSP5, DUSP22, EIF4A3, COTL1, PPCDC, CARINH, PLEC, ARHGAP26-IT1, IRF2BPL, FITM1, PMEL, CDK2,
NCF2, IER2, STX10, UBXN7, GPR15, RN7SL491P, DAD1, TLR10, RAB5B, JAG1, CDKN2D, SNORD95, LINC02324, MALAT1, ZC3H12D, H2AC13, BCL2A1, CNPY4, TAF6, LGALS1, SPN, H2BC13, LINC02265, CARNS1, PDE4D,
H1-1, LMAN1L, GABARAP, RNU6-430P, SNORD32A, GATAD2A, ACTB, MIR4285, SLC23A1, TBC1D10C, LINC01585, LINC02363, KSR1, RNA5SP104, RN7SL385P, JHY, MIR4749, UBXN7-AS1, PHF23, PPP1CA, STX5, INAVA, RNU5D-1, SNORD33, XXYLT1-AS2,
CLEC17A, VPS37B, CD300A, RN7SL36P, ISG20, MDM4, ZNHIT2, CETP, SNORD34, ESRRA, SLAMF1, SNN, RN7SL116P, RN7SL337P, PRR7, KLHL6, ATF5, SNORD35A, MIR6813, MIR425, IGLV11-55, NDUFAF3, RPS6KB2, MIR191, H4C6,
MRPL49, SNRPD2, QPCTL, KRI1, TRAF1, TRDJ2, RNU6-777P, GPR25, FAU, PANDAR, MIR3137, CDKN1A, MIR6731, H1-2, ABHD17A, PRR7-AS1, MIR1244-1, LINC02132, DALRD3, POLR3GL, MPV17L2, NDUFS7, ANKRD34A, PIK3R5, KIF2C,
PTOV1-AS1, U2AF2, RILPL2, ATN1, IL4I1, ELP5, TMC6, FKBP2, TM7SF2, CD2BP2, SH3BP2, SNORD22, NUP62, NDUFB7, TRMT112, PRDX5, SEMA7A, H3C12, IRF8, H2AC17, MIR339, PIM2, CTDNEP1, MIR548O, PDXP,
P2RX5, LINC01252, MIR661, H2BC17, SNORD30, LINC01531, PTOV1, P2RX5-TAX1BP3, NRL, GSK3A, MBLAC1, AP1M2, LINC01730, IL2RB, DVL2, RN7SL798P, RNU5F-1, PPAN-P2RY11, MIF4GD, PPAN, HMGN4, SLC17A7, TRDJ4, MALT1, SNORD28,
RN7SL842P, DCAF11, MIR4492, RN7SL328P, MIR6729, TMC8, SNORD27, NOL12, CD69, KLF6, SNORD26, ACKR3, H4C8, MAP3K8, SNORD25, TTC9C, IFI30, VAMP1, PFDN5, SNHG1, GGA3, BTBD2, SNORD105, RNA5SP383, MRPS7,
SLC3A2, TPX2, CCDC9, ANGPTL6, LINC02354, SCAMP4, RGS16, HNRNPUL2-BSCL2, HNRNPUL2, DBP, PHOSPHO1, SAMSN1-AS1, ADAT3, MIR3692, WDR6, TUSC2, SH2B2, DNAJC4, MRPL36, VEGFB, NDUFS6, OAZ1, RNU7-60P, JSRP1, AIP,
ILDR1, H4C7, RNU6-958P, CATSPERZ, PIK3AP1, RNU6-1238P, RNU6-176P, MIR6855, IRF9, CYTH3, GPR146, ID1, IFI6, SMIM3, RPS6KB2-AS1, CRTAM, MIR6750, SNORD105B, TRPT1, ATP5IF1, AP5S1, LIX1L, NUDT22, MIR4645, HDAC7,
AGPAT5, PIK3R6, FBXW9, RASSF1-AS1, MCM7, FAM174B, ARHGAP17, MYG1, MCPH1-AS1, RHOF, FCHSD2, RN7SL363P, RIOX1, LY9, CDK17, ACP5, AP4M1, RGS19, F12, SF1, BAZ2A, ADA, MEF2D, HEY1, LINC01607,
ZMYND8, MIR4420, OPRL1, MIR3193, PTPRCAP, PPP1R14B, QPRT, MED26, LINC01089, CYP11A1, H3C7, NR1D1, P2RY11, INO80B, INO80B-WBP1, FRMPD2, UBALD2, DFFA, PAQR8, SETD1B, SOCS1, RN7SL28P, SELPLG, GRK6, ERF,
RNU6-157P, LENEP, RAB8A, RITA1, RN7SL45P, BEST2, DDX54, OGDH, NANOS3, PEX14, SNORA80C, MIR6751, MIR6752, RPS11, C19orf48P, PFN3, DNASE1L3, WBP1, H2BC9, H3C8, INAFM1, H2BC10, RACK1, RASSF1, TMEM277P,
IL4, CXXC5-AS1, ZMYND10-AS1, SORL1, RNU7-26P, MED29, MIR642A, HYAL2, GRHPR, PAF1, LINC01775, H2AC6, AP3D1, ZNF512B, EFNA2, GADD45B, TXNIP, H2BC4, NEMP1, DOT1L, CKS2, ZNF627, DNAJC8, RHOH, MIR3153,
ASXL1, ELOF1, SRC, S1PR4, DCTN4, MIR4751, RNU7-11P, MAFF, CXXC5, E2F2, RAB35, NAB2, BCL3, EEIG1, SNORD41, RFC2, MIR4316, SUSD6, SLC25A19, CA11, IGLV4-69, FKBP5, MIR4708, CIC, CXCR4,
LINC02289, MIR6737, VAV1, IRF1, IRF4, KDM6B, GNA12, INPP5D, TMEM134, ARL6IP5, TH2LCRR, DHPS, DENND1C, TAF5, RN7SL22P, FBXL18, SECISBP2, CORO1B, SEC61B, CDKN1B, SNORD88C, SH2D3A, CREB3L4, MIR4673, PIK3CD,
GIPR, ZMYND10, REC8, ZFP36L1, ZCWPW1, MEPCE, LMNB2, ALG2, CRTC2, IL1R2, BCL2L10, MIR7850, RAB3A, PPP4C, ZNF335, FAM9C, SLC39A1, SNORD35B, RAB8B, HJV, SNORD59A, TRDJ1, RN7SKP193, IMPDH2, RNF168,
CYB561D2, FYN, UPK2, NPRL2, SLC34A1, H2AX, TMEM88, NARF, TCF3, ATP5F1B, HCK, BCL9L, LINC01215, IGLV4-60, RAB5IF, MIR8085, RGS14, PIK3CD-AS1, GPR19, ALDOA, MIR1181, MOGS, ZDHHC19, SLC51A, ASCC1,
SERPINB9P1, CHMP4A, DCTPP1, PLCB3, PIK3C2B, SDHB, CNR2, MIR4321, ITPKB-IT1, MIR23A, RAI1, TIFA, RN7SL211P, ZNRD2, ZNRD2-DT, CD44, MDP1, MIR27A, RN7SKP9, RPL18, PLA2G6, TRDD3, TGIF2-RAB5IF, KLF16, MIR24-2,
SPHK2, NLRC5, MIR3177, PTTG1, ALPK1, SLU7, SYNGR2, KCNN3, DTX4, FAM89B, SDE2, ZBTB7B, RAB12, PDE4A, CYB5D1, AMH, ADAM19, FERMT3, PYGM, NCLN, ZBTB3, RABEP2, PRRT2, RIPOR1, PPP1R35,
MIR4724, RNU6-384P, SNORD88A, CD19, UBA3, PAGR1, UNK, MIR4738, SYVN1, OR6S1, CD70, HMBS, FAM216A, SLC44A2, RN7SL499P, HSH2D, KLK1, POLR2G, ZNF775, CD47, LYN, TGIF2, SNORD88B, RNA5SP482, DHRS13,
DLGAP4-AS1, CA9, H3-3B, IGFLR1, TRABD2A, RNU6-638P, FLOT2, EHBP1L1, GPN3, ISCU, TMEM156, ANAPC16, MIR6088, NARF-IT1, MAZ, RNU6-390P, RTKN, ZNF764, SNHG15, SMCR2, ZNF688, MIR324, LINC02227, KLF10, NARF-AS1,
GPR137, ITPRIP, C2CD2L, RPS16, TBL3, CLDN7, RAPGEF1, GPCPD1, SART3, FOS, SUPT5H, TMSB10, SNORA9, NFATC2IP, FCRLA, APH1A, PSENEN, C1orf54, RNU6-451P, IGKC, ANKRD11, SH3KBP1, UBAC2, MIIP, U2AF1L4,
SRSF10, OTUD5, TSSK4, ESYT1, UBAC2-AS1, ZC3H10, CLDND1, SPG7, SIPA1, MIR6749, MIR106B, FBRS, TMEM230, PCBP1, CYBC1, PIPOX, CD244, B4GALT3, SEC61G, SLC35A2, FCER2, MIR93, RNA5SP429, RNF151, RNU6-118P,
ZC3H7A, TNPO2, RNA5SP302, ITPKC, RNVU1-6, MIR1908, LYST, ITPKB-AS1, RNU6-1274P, KCNK4, RNASE4, NINJ2, PHF12, UTP3, REPIN1, MIR25, TAF6L, RWDD2B, SNORA78, ANG, NDUFS2, IFNLR1, MIR4489, SNHG9, IPO4,
CABP4, ZNF526, CDC37, RPS2, SOCS3, DEDD2, KMT2B, GPR152, SNORA1B, MIR4323, ARPC5, CCM2, MIR4690, DPH1, RAD23A, LINC01719, MRPL24, RNU6-949P, WBP2, RTP3, RN7SKP141, LINC02240, LINC02245, RNA5SP158, SMAD3,
MT-TG, COQ8B, CALR, MT-ND3, LINC02362, RASGRP2, MT-TR, MT-ND4L, SUSD3, MT-CO3, MT-ND4, UBE2M, MZF1-AS1, RPL41, TRIO, DNAJB12, MT-ATP6, MT-ATP8, MT-TK, RNU6-722P, LMAN2, SNRNP35, RPL36AL, MIR6515, MGAT2,
PTPN1, SOS1, MT-CO2, MT-TD, MT-TS1, C3orf52, RNU6-784P, RNU6-520P, PRR14, CA14, CHMP2A, RGL1, NPIPB2, MT-TH, SNX29, MT-TS2, RUFY3, TBX6, MT-TL2, MT-ND5, BAD, TRIP10, CYTH1, ADAMTS4, MT-CO1,
MT-TY, MT-TC, GPR108, MT-TN, RPS29, MT-TA, FOXO1, MT-TW, TNFRSF17, TM9SF1, TOB2, RNU6-563P, LIN37, LKAAEAR1, MT-ND2, E4F1, LRR1, MT-TM, MT-TQ, HCG11, ADGRG1, MT-TI, CD86, FBXL14, MBD2,
RAB3D, GET3, LCK, PEAK3, TMEM205, MIR150, MIR6791, CCDC159, RMI2, RN7SL836P, CFLAR, MT-ND1, DLG4, MT-TL1, SEPHS2, ARHGEF39, IGLV10-54, NXPE4, LINC01058, MYH9, SNORA64, RNU6-1262P, PRCC, TRIR, IFNGR1,
FMC1-LUC7L2, KLHL5, MZF1, ZSCAN20, FBXO46, LAMC1, PPTC7, SIPA1L1, TMEM268, MVP, RXFP4, RNA5SP474, HERPUD2, MAP1LC3B, EIF3G, SESN2, TMEM115, EML2, FARSA, TUT1, PDCD1LG2, JTB, RCSD1, CIART, LSM4,
THAP9, CATSPERH, LINC01973, SNORA10, SLC9A5, VPS51, THAP9-AS1, ANO8, GTPBP3, PREX1, EIF5A, MGRN1, HYAL1, SEC31A, LUC7L2, FURIN, USP16, IL13, SACK1E, LINC00299, MIR640, CD226, MT-ND6, MRPL53, HSP90AB1,
RN7SL688P, RINL, MT-TE, MT-CYB, MIR1282, HM13-AS1, MT-RNR2, CLCF1, MIR6807, MTA2, MT-TV, PCNA, MYO1G, SNORA37, MIR6738, NUCB1, CDS2, FHOD1, RN7SL236P, ANKRD33B-AS1, FBXO31, PGP, IGKJ5, BSCL2, GRINA,
TRAPPC5, RNU7-29P, TMEM208, TULP2, FBXL9P, HYPK, LINC01588, EFEMP2, RN7SL632P, IFNAR2, IFIT3, FAM167B, H4C3, FARSA-AS1, NXF1, MAPK8, SLC7A6, GFY, PPOX, CASP8, SH2D3C, RNY4, ELL3, PTCRA, NEDD8-MDP1,
UBALD1, GMPR2, NEDD8, RFX1, IGKJ4, AEN, PTH2, NUMB, PPIF, GPR68, MRPS21, MYC, TRIM28, LINC00528, RNU6-497P, RN7SL566P, ZNF213-AS1, RN7SL288P, SERF2, FMC1, DPAGT1, PITPNM1, SUB1, RNU6-196P, EFCAB12,
ARMC12, ZFAT-AS1, NOXO1, RNU4-84P, GFER, MT-RNR1, MT-TT, ZNF785, RNU6-1005P, SETD5, ITGB7, ATF6, EML2-AS1, MIR5695, MT-TF, CIPC, ZNF579, IGKJ3, SYCE2, MEN1, SH3BP1, MIR4754, CASC11, MT-TP, DPP7,
SERINC4, NCOA3, RN7SL525P, ITGAL, MNT, SH2B3, APOLD1, H1-6, METTL23, RPS5, WDR90, JMJD6, FYTTD1, CTSW, ELK1, SLC2A4, JCHAIN, FBXL19, ITGB2, LINC01970, RNU6-790P, MAN1B1, POLI, ACADVL, THUMPD3-AS1,
PLD1, FBXL19-AS1, UNC13D, GNG3, MAN1B1-DT, IGKJ2, ZC3HAV1, FIBP, BCAT1, NSUN4, TMBIM6, SRGN, PGS1, LINC00184, RNU6-502P, FADS1, FTL, LY86, LGMN, B4GALT1-AS1, NRARP, ODAD1, KCNC3, ENO2, FMNL3,
IGKJ1, LTBP3, ZNF747, DENND4B, RNA5SP40, LINC01749, PHF5A, GPS2, CFL1, ROM1, MPEG1, COPS6, PLCG2, FADS2, AFF1, DDA1, ACO2, CTCF, TMEM258, PLEKHJ1, DNM2, BRICD5, GRK5, LINC02367, FEN1,
MSL3, PAG1, PLEKHH3, MIR611, CD68, GAMT, ZFAT, MIR638, EMP3, MEIOSIN, B4GALT1, EML3, CCDC85B, P4HB, ABHD8, RAB4B-EGLN2, RAB4B, USP5, GRK5-IT1, MIR378F, CDCA3, RRM2, MCEMP1, CEP68, CNPY3,
ZNF837, BLNK, MPDU1, NDUFB10, SNORA67, RBM39, MFSD11, RNU7-45P, C10orf55, LAT2, SEPTIN6, CDC25B, RNF225, MAP4K2, BHLHE23, CCDC88B, USP21, IGSF6, RGS1, CENPB, LINC01063, ARID5A, SNORD10, RUBCN, LY86-AS1,
SOX12, MIR636, RNU7-160P, ANKRD13A, CD79B, INPP5F, SF3A2, MIR330, P4HTM, LINC00309, CARD14, BFSP2-AS1, NMT1, MIDEAS, SNX17, RNU6-968P, EIF2B4, TUBA4A, DPM2, SNORD12C, MIR181C, B4GALT5, SNORA48, SRSF2, ZNFX1,
KCNQ5, PMF1-BGLAP, DNAJB2, PMF1

Transcription factor: RBPJ (recombination signal binding protein for immunoglobulin kappa J region)
